Organism: Pseudomonas aeruginosa PAO1
Source: Gene Ontology annotations
Aspect: molecular function
Evidence codes: IDA direct assay

Genes annotated directly (1):
- PA2217: enables, IDA PMID:24831290

GO term: 2,5-dioxovalerate dehydrogenase (NAD+) activity
Catalysis of the reaction: 2,5-dioxopentanoate + NAD+ + H2O = 2-oxoglutarate + NADH + 2 H+.
Identifier: GO:0044104
Synonyms: 2,5-dioxopentanoate dehydrogenase (NAD+) activity; 2,5-dioxopentanoate:NAD+ 5-oxidoreductase activity
Parent terms: is a aldehyde dehydrogenase (NAD+) activity
